Organism: Gallus gallus
Source: Gene Ontology annotations
Aspect: biological process
Evidence codes: IEA electronic annotation; ISS sequence or structural similarity

Genes annotated directly (1):
- TBX3 (T-box transcription factor 3): involved in, IEA; ISS

GO term: male genitalia development
The process whose specific outcome is the progression of the male genitalia over time, from its formation to the mature structure.
Identifier: GO:0030539
Synonyms: male genital development
Parent terms: is a genitalia development; is a reproductive system development; part of male sex differentiation
